Relations of Homo sapiens TLL2 in curated interaction databases, through Pathway Commons

TLL2 interacts with BMP1 (IntAct/BioGRID) [PMID 28514442, 33961781]; CRISP2 (BioGRID) [PMID 33961781]; DNAJB9 (BioGRID) [PMID 33961781]; LY86 (BioGRID) [PMID 33961781]; MAX (BIND) [PMID 12808131]; MFAP4 (BioGRID) [PMID 33961781]; MYC (BIND) [PMID 12808131]; OIT3 (BioGRID) [PMID 33961781]; OS9 (BioGRID) [PMID 33961781]; PAEP (BioGRID) [PMID 33961781]; PRG2 (BioGRID) [PMID 33961781]; SDF2L1 (BioGRID) [PMID 33961781]; SLCO1A2 (BioGRID) [PMID 28514442, 33961781]; SLURP1 (BioGRID) [PMID 33961781]; SNX27 (BioGRID) [PMID 34315543]; ST14 (BioGRID) [PMID 33961781]; TMEM87A (BioGRID) [PMID 33961781].